Organism: Homo sapiens
Source: Harmonizome dataset GO Biological Process Annotations 2015
Set type: biological process

Genes (10):
CRHR2, PF4, ADRB1, RAPGEF2, LHCGR, CXCL11, GIP, CXCL10, PTGIR, CXCL9

Gene list: positive regulation of camp-mediated signaling
Any process which activates, maintains or increases the frequency, rate or extent of cAMP-mediated signaling, a series of molecular signals in which a cell uses cyclic AMP to convert an extracellular signal into a response. (Gene Ontology, GO_0043950)
Link: http://amigo.geneontology.org/amigo/term/GO:0043950
